Organism: Homo sapiens
Source: Enrichr library Rare Diseases GeneRIF Gene Lists
Set type: genes associated with a disease
Resource: https://www.ncbi.nlm.nih.gov/gene/about-generif

Genes (135):
HLA-DQB1, SERPIND1, NLRP3, TNF, SERPINE1, VKORC1, CD55, NOS3, STAT4, HRES1, PLAT, AGER, HMGB1, F11, MPO, TLR6, TLR2, IGF1, PROZ, MTOR, CXCL12, LRP1, HLA-DMB, FCN2, ITGA2,
TLR7, SERPINB2, MCAM, S100A10, MTHFD1, HBEGF, TLR8, CR1, CFH, PTPRN, JUN, INS, ITGB3, ITGA2B, CFB, MTHFR, CD36, MYD88, CCL2, ATXN2, PON1, ITGA5, C3, SELPLG, PLCB2,
PTPN22, NFKB1, F5, CASP1, CYBA, JPH3, SH2B3, PF4, ANXA5, C4B, PROS1, XRCC1, FGA, TLR1, BAX, PROCR, MAPK1, GSTM1, BCL2, LRP8, VEGFA, IL17A, F12, IL32, HLA-DMA,
IGFBP1, VWF, XRCC4, SELP, TICAM1, DOCK8, HLA-DQA1, F3, FCN3, ANXA2, FCGR2A, HLA-DRB4, TFPI, GSTT1, CCL5, CPB2, CDH5, RELA, PROC, VCAM1, KRT7, THBD, TNFRSF11B, ENG, CYP17A1,
ITGA1, PGF, EDN1, FASLG, F2, CD40LG, IRF5, HLA-DRB1, TLR4, ICAM1, IL6, CYP2C9, MBL2, XRCC3, BANK1, SRC, PLSCR1, CYBB, CDH1, STING1, APOH, PRL, BLK, CD46, GP1BA,
IL23A, F13A1, CD14, HLA-DPB1, CRLS1, ADAMTS13, FAS, HLA-G, CRP, STAT3

Set: Antiphospholipid syndrome
